Organism: Homo sapiens
Source: miEAA, GO Annotations indirect mature

microRNAs (25):
hsa-miR-549a-3p, hsa-miR-4305, hsa-miR-193b-3p, hsa-miR-222-3p, hsa-miR-221-3p, hsa-miR-4490, hsa-miR-181c-5p, hsa-miR-335-5p, hsa-miR-6736-5p, hsa-miR-146b-5p, hsa-miR-19a-3p, hsa-miR-1262, hsa-miR-517-5p, hsa-miR-4524b-3p, hsa-miR-5684, hsa-miR-20a-5p, hsa-miR-218-5p, hsa-miR-4701-3p, hsa-miR-199b-5p, hsa-miR-4504, hsa-miR-137-3p, hsa-miR-186-5p, hsa-miR-8063, hsa-miR-34a-5p, hsa-miR-4774-5p

microRNA set: mast cell proliferation (GO:0070662)
